Fanconi anemia complementation group E
Danio rerio, Alliance of Genome Resources disease annotations

A Fanconi anemia that has material basis in homozygous mutation in the FANCE gene on chromosome 6p22-p21.

Identifier: DOID:0111084
Synonyms: FACE; FANCE; FANCE-RELATED CONDITION
Parent terms: is a autosomal recessive disease; is a Fanconi anemia
Evidence codes: IEA electronic annotation

Associated genes (1):
- fance (FA complementation group E): implicated via orthology, IEA based on FANCE (Hsa)
